Organism: Homo sapiens
Source: Harmonizome dataset TargetScan Predicted Nonconserved microRNA Targets
Set type: microRNA
Association: target gene-microRNA associations predicted using nonconserved miRNA seed sequences
Measurement: association by computational motif search

Genes (98):
TMEM117, ADAM7, PNPO, TOP2B, PGAP4, CDCP1, SLC35B4, FGFR2, GYG2, TBX3, NELL1, FYTTD1, RAB11FIP4, CRHR1, CAPZB, ESRP1, SGPL1, HNF1B, RELB, PDAP1, SLC20A2, SSTR5, PRKCG, TANC2, SLC48A1,
PALM, CHD7, SIVA1, SNX22, NISCH, CEP104, SGSM2, STRIP1, LMF1, ZNF280D, HYAL3, GPR161, ENTPD6, CLN6, LHX1, EXOC3L4, CHRNA4, CPT1B, PPIL2, SLC25A25, TWNK, SEC14L2, ARHGAP4, ATAD3C, PEX11G,
FAM107A, YWHAH-AS1, SLC34A2, FOXL2, UBE2QL1, TRARG1, PITX1, ATP6V0A1, RNF114, EXOC7, SHOX, HES2, SLC4A1, UBFD1, FBLIM1, KIAA0319, GYS1, ATP1B3, SLC66A2, LSS, SCP2, ADCY9, GNL3L, GTF2H5, DCXR,
DENND11, TMEM61, KDM5C, KDM5B, ADAMTS2, VCAN, RTL6, SLC6A3, NFATC1, PODN, CAPN1, C11orf21, SUGP1, SMDT1, MAFK, GPAM, LYN, ENDOV, SNX20, FAM53B, INPP5D, IRAK4, HPS4

Gene list: hsa-miR-3177-3p
Link: http://www.targetscan.org/cgi-bin/targetscan/vert_70/targetscan.cgi?mirg=hsa-miR-3177-3p
